GU repeat RNA binding
Schizosaccharomyces pombe, Gene Ontology annotations

Binding to an RNA molecule containing GU repeats.

Identifier: GO:1990605
Parent terms: is a RNA binding
Aspect: molecular function
Evidence codes: IDA direct assay

Genes annotated directly (1):
- tsn1 (translin): enables, IDA PMID:20081200
